fructose transmembrane transport
Bos taurus, Gene Ontology annotations

The directed movement of fructose into, out of or within a cell, or between cells, by means of some agent such as a transporter or pore. Fructose exists in a open chain form or as a ring compound. D-fructose is the sweetest of the sugars and is found free in a large number of fruits and honey.

Identifier: GO:0015755
Parent terms: is a hexose transmembrane transport
Child terms with annotated genes: fructose import across plasma membrane (1)
Aspect: biological process
Evidence codes: IBA biological aspect of ancestor; IEA electronic annotation; ISS sequence or structural similarity

Genes annotated directly (6):
- SLC2A9 (solute carrier family 2 member 9): involved in, IEA
- SLC2A8 (solute carrier family 2 member 8): involved in, IEA; ISS
- SLC5A10 (solute carrier family 5 member 10): involved in, IEA
- SLC2A5 (solute carrier family 2 (facilitated glucose/fructose transporter), member 5): involved in, IEA; IBA
- SLC2A2 (solute carrier family 2 member 2): involved in, ISS
- SLC2A11 (solute carrier family 2 member 11): involved in, IEA

Shown not to apply (1):
- SLC2A3 (solute carrier family 2 member 3): involved in, ISS
